PMC10082806-42003 2023 4756 MOESM4 ESM.xlsx-AML2 RelvsTum DMRs Anno-Annot Symbol RUNX3
Homo sapiens, Enrichr library Rummagene transcription factors

Study: PMC10082806
Set type: gene sets mined from supplementary tables of open-access papers
Resource: https://rummagene.com/

Genes (1013):
A1BG, AARD, ABCA2, ABCG1, ABHD11, ABHD12, ACKR3, ACOX3, ACOXL, ACP1, ACP7, ACSF2, ACSF3, ACTG1, ADAM9, ADAMTS1, ADAMTS17, ADAMTS18, ADAMTS3, ADAMTSL3, ADARB1, ADARB2, ADCY8, ADORA2B, ADRA2C,
AFAP1, AGAP1, AGAP3, AHRR, AKAP10, AKR7A2, AKR7A3, AKR7L, ALDOC, ALOX15B, ALPK3, ALPL, AMN, AMOTL1, AMZ2, ANKDD1B, ANKRD11, ANKRD13B, ANKRD27, ANKRD39, ANKS1A, ANO1, ANO7, ANP32A, ANP32CP,
ANXA11, AOPEP, AP3B2, APC2, APOC2, ARF4, ARHGAP39, ARHGEF10, ARHGEF10L, ARHGEF26, ARHGEF3, ARHGEF4, ARID1B, ARID3A, ARL10, ARL5C, ARMH4, ARRB2, ASCL4, ASXL3, ATP10A, ATP6V0D1, ATP8B2, ATP8B4, ATXN10,
AVL9, B4GALNT3, B4GALT5, B4GALT6, B4GALT7, BAG3, BAHCC1, BAIAP2, BARX1, BAZ2B, BCAN, BCL2L12, BCL7A, BCL9L, BCR, BHLHE22, BHLHE40, BICD2, BMP6, BOLA2, BOLA2B, BOLL, BOP1, BORCS8-MEF2B, BRD1,
BRD4, BRF1, BRINP2, BTN1A1, BTNL9, C1QL3, C2CD4A, C2CD4B, CA13, CA3, CA5A, CACNA1B, CACNA2D4, CACNG8, CALM2, CAMK2D, CAPN12, CAPZB, CARD10, CARD9, CASTOR2, CASTOR3P, CBFA2T3, CBR1, CCDC170,
CCDC175, CCDC39, CCDC40, CCDC50, CCDC61, CCDC68, CCDC93, CCDC9B, CD19, CD2, CD247, CD6, CDH23, CDH7, CDK5R2, CDKL2, CDNF, CEACAM21, CELF2, CELSR3, CENATAC, CEP192, CERS4, CFAP161, CFAP52,
CFLAR, CHAD, CHD7, CHL1, CHN2, CHST11, CHST2, CHURC1-FNTB, CIB1, CKAP5, CLDN15, CLDN5, CLK1, CLYBL, CMBL, CMC2, CMIP, CNDP2, CNTN1, CNTN4, CNTNAP3, CNTNAP3B, CNTNAP3C, COCH, COL16A1,
COL23A1, COL5A1, COL5A3, CORO2B, COTL1, COXFA4L2, CPNE2, CPXM1, CRADD, CRMP1, CRTC1, CRYGD, CSGALNACT1, CSTB, CTBP2, CTNNBIP1, CTNND2, CTTNBP2, CUX1, CYBA, CYP26C1, CYP51A1, CYSRT1, CYTH2, DAP,
DAPK1, DAZAP1, DDAH2, DDX25, DENND1A, DENND2B, DGKH, DHH, DHRS4, DHRS4L1, DHRS4L2, DIO3, DIP2C, DISC1, DLGAP1, DLX2, DLX3, DLX4, DNAJB6, DNAJC16, DNLZ, DNM2, DOCK1, DOCK9, DOK1,
DOK2, DOK6, DOT1L, DPP10, DRAP1, DRAXIN, DRC1, DRD4, DTX3, DUSP26, DYSF, EBF3, ECHDC3, EDNRA, EFCAB11, EFCAB12, EFCC1, EFR3B, EGFR, EGLN1, EHMT1, ELMO3, EMC4, EME2, EMID1,
EMILIN1, EN2, ENTPD6, EPG5, EPHA3, EPHA7, EPHX1, ERBB4, ERG, ERICH1, ESR1, ESRRG, ESYT3, ETV5, EVI5L, EXOC3L2, EXOC6B, F7, FAAH, FAM110A, FAM120B, FAM135B, FAM13A, FAM163A, FAM217B,
FAM53B, FBF1, FBLN7, FBRSL1, FBXL7, FBXO10, FBXO42, FGF11, FGFR2, FHAD1, FIS1, FITM1, FKBP14, FKBP6, FN3K, FNTB, FOXG1, FOXI2, FOXJ1, FOXK1, FOXK2, FOXN3, FOXR1, FRAT2, FSCN2,
FSD1, FTH1, FUOM, FUS, FUT7, FXN, FXYD3, FZD5, FZD8, GABRA2, GABRA5, GABRB3, GABRG3, GAD2, GALC, GALNT17, GALNTL6, GALR2, GALR3, GAMT, GAPDHS, GARIN1B, GAS2, GAS2L1, GAS7,
GATA4, GATD3, GDA, GDPGP1, GET3, GFI1, GFRA1, GFRA2, GFRA4, GGCX, GJD4, GLB1L, GLI3, GMDS, GMEB2, GNB1L, GNG7, GNMT, GOLGA2, GOLGA3, GON4L, GPER1, GPR17, GPR21, GPR26,
GPSM1, GRB7, GREM1, GREM2, GRHL3, GRIA2, GRID2, GRID2IP, GRIK1, GRK1, GTF2I, H2AC25, H2AC4, H2AC8, H2BC26, HADHA, HADHB, HAS3, HCN1, HDAC4, HECW1, HELT, HES2, HEXD, HEYL,
HHEX, HIVEP2, HJV, HK1, HMX1, HNRNPC, HNRNPCL1, HNRNPCL2, HNRNPCL4, HNRNPR, HOOK1, HOXA5, HOXA6, HOXB3, HOXC13, HOXC9, HPCAL4, HS3ST2, HS3ST3A1, HSPA14, HSPB6, HTR6, IAH1, ID2, IFT54,
IFT80, IGF1R, IGF2BP2, IGF2BP3, IGSF6, IGSF9B, IL36R, IL7, ILKAP, INHBB, INPP5D, INSYN2A, INTS1, INTS9, IQSEC1, IRS2, IRX3, IRX5, ISOC2, ITGA2B, ITGB8, ITGBL1, ITIH5, ITPA, ITPK1,
ITPKA, JADE2, JAM3, JUP, KANK3, KANSL3, KATNAL2, KAZN, KCND2, KCNIP2, KCNIP4, KCNJ2, KCNK1, KCNN2, KCNQ1, KCNQ4, KCNT2, KCTD10, KCTD20, KCTD8, KDM2B, KDM4B, KHDRBS2, KHK, KIAA0513,
KIAA1191, KIAA1217, KIF17, KIF26B, KIF6, KLF14, KLF16, KLF4, KLF9, KLHL26, KLHL3, LAIR1, LAIR2, LAMP1, LAPTM5, LARGE2, LBX2, LDLRAD4, LGI4, LGMN, LHPP, LHX1, LHX2, LIMD2, LIME1,
LIMS2, LINGO2, LINGO3, LLGL2, LMAN2, LMTK1, LOXL3, LPAR1, LPAR5, LPCAT1, LPIN2, LRATD1, LRCH1, LRIG3, LRP8, LRPAP1, LRRC20, LRRC27, LRRC32, LRRC4C, LRRD1, LRRFIP1, LSM7, LTBP4, LTO1,
LURAP1, MACROD1, MAD1L1, MAD2L2, MAFF, MAML2, MAN2A2, MAP1LC3A, MAP4, MAP9, MAPK10, MAPK11, MAPK14, MARCHF11, MARCHF7, MARK2, MATN4, MATR3, MBTD1, MCC, MCMDC2, MCOLN1, MCPH1, MDGA1, MECOM,
MED13L, MEF2B, METTL9, MFNG, MFSD2A, MGARP, MGAT4C, MGAT5, MIB2, MICA, MICAL2, MICB, MINK1, MLLT1, MMP14, MOCS1, MPDU1, MPHOSPH9, MPV17L2, MRAP2, MRM1, MRPL14, MRPL38, MRPS34, MSRA,
MTERF1, MTHFS, MTRFR, MTURN, MVD, MXRA7, MYH3, MYO18A, MYO3A, MYOT, NAALADL1, NALCN, NAV1, NAV2, NCOR2, NDRG4, NECAB1, NECTIN2, NEFL, NEK6, NES, NFAM1, NFATC1, NFIC, NHLH2,
NHLRC1, NINL, NKAIN3, NKX2-4, NKX2-8, NME3, NOL4L, NOM1, NOVA1, NPBWR1, NPFFR1, NPHS2, NPNT, NPR3, NR2F1, NRG1, NRGN, NRXN2, NSD3, NTAN1, OLFM1, OSBPL5, OXTR, P2RY2, PACRG,
PACS2, PAK4, PALMD, PAPPA, PATJ, PAX2, PAX5, PCDH7, PCF11, PDE4B, PDE4D, PDIA3, PDPK1, PDPK2P, PDXDC1, PDXDC2P, PELP1, PENK, PEX16, PEX5L, PF4, PF4V1, PGAP4, PHLDA1, PHYHIPL,
PI4KA, PIEZO1, PIGS, PIK3R6, PINLYP, PIP4K2A, PITX1, PKD1L1, PKIG, PLAC8, PLAUR, PLCD3, PLCH1, PLEKHA8, PLEKHA8P1, PLEKHG3, PLK5, PLOD2, PLPP2, PLSCR4, PMM2, PNRC1, POGK, POMC, POMGNT1,
POU2AF1, POU2AF3, POU2F2, POU3F1, POU3F3, PPARGC1B, PPM1D, PPM1L, PPP1R37, PPP2R5E, PRDM8, PREX1, PRKAB2, PRKAR1B, PRKD2, PRKN, PRMT1, PROSER3, PROX1, PRPF38B, PRR5, PRXL2A, PSME1, PTCH1, PTGER1,
PTGER4, PTGES3, PTGS1, PTH2R, PTN, PTPN6, PTPRE, PTPRM, PTPRN2, PTPRZ1, PURA, PURB, PUS1, PUS3, PWP2, PWWP2B, RAB27B, RABGAP1, RAC1, RANBP17, RAPGEF6, RAPGEFL1, RARA, RARRES2, RASGRP3,
RBPJL, RBX1, RELN, REXO1, RGMA, RGS3, RGS7, RGS9BP, RHOF, RIC3, RIMS2, RIN3, RIPK4, RNASET2, RNF144A, RNF180, RNF208, RNF224, RNF225, RNF32, ROBO2, RORA, RORC, RPL18, RPL28,
RPRM, RPS6KA2, RRBP1, RREB1, RSPH9, RSPO2, RTEL1, RTF2, RUFY4, RUNX1, RXRA, RYR2, SAMTOR, SCARB1, SCIN, SCUBE1, SCUBE2, SCX, SELENOP, SEMA4C, SEMA5A, SEPTIN11, SEPTIN9, SERP2, SERPINB6,
SETD4, SGCZ, SGK1, SGMS1, SGSM2, SGTA, SH3BP2, SH3BP5, SH3PXD2A, SH3RF3, SH3YL1, SHANK2, SHISA2, SHISA6, SHISA8, SIGMAR1, SIK1, SIPA1L1, SIPA1L2, SIRAL2, SIX3, SKAP1, SLA2, SLC12A5, SLC12A9,
SLC17A9, SLC22A3, SLC23A2, SLC25A21, SLC25A22, SLC25A25, SLC25A29, SLC25A42, SLC25A44, SLC27A5, SLC29A1, SLC2A9, SLC35D2, SLC35E4, SLC35F3, SLC35F4, SLC38A11, SLC38A12, SLC38A4, SLC41A3, SLC43A2, SLC6A1, SLC6A11, SLC6A20, SLC7A5,
SLCO4A1, SLIT1, SLX9, SMAD6, SMAD9, SMOX, SNAP91, SNAPC4, SNCA, SNED1, SNU13, SNX31, SNX8, SNX9, SOBP, SORBS3, SORCS2, SORD, SOX15, SOX30, SOX5, SOX9, SP5, SPACA6, SPACA9,
SPACDR, SPATC1L, SPHK1, SPHK2, SPNS2, SPON2, SPPL2B, SPSB2, SPSB4, SPTBN4, SRP68, SRRM4, SSBP3, SSBP4, SSC5D, SSPN, SSTR1, SSTR4, ST3GAL3, ST3GAL4, STAC, STK11, STK16, STK32C, STPG4,
STX2, STX8, SVEP1, SWI5, SYCP2, SYNCRIP, SYNGR2, SYNJ2, SYT9, TACSTD2, TAF2, TAGLN3, TANC1, TAPBP, TBC1D1, TBC1D16, TBC1D22A, TBC1D9, TBCD, TBL1XR1, TBX18, TBX6, TCERG1L, TCF15, TCF4,
TEAD1, TET3, TEX30, TFAP2B, TFCP2L1, TFDP2, TFF1, TGM5, THBD, THEM4, THEM6, THNSL2, TIGD2, TIMP2, TIPE3, TLK1, TLL1, TLL2, TM2D2, TMC6, TMED10, TMEM115, TMEM120B, TMEM132D, TMEM14B,
TMEM14C, TMEM14DP, TMEM14EP, TMEM161A, TMEM167B, TMEM171, TMEM177, TMEM178A, TMEM191B, TMEM191C, TMEM196, TMEM229A, TMEM238, TMEM240, TMEM63A, TMEM63B, TMEM64, TMEM97, TNFRSF10A, TNFRSF10B, TNFRSF10C, TNFRSF10D, TNK1, TP73, TRAP1,
TRAPPC12, TRAPPC9, TRIB2, TRIM54, TRIM59, TRIM61, TRIP6, TRIR, TRMT44, TRPA1, TSC2, TSKS, TSPOAP1, TSPYL5, TTC34, TTLL3, TTYH2, TUSC1, TUT4, TYW3, UBAC2, UBASH3B, UBE2N, UBE2NL, UBE3C,
UCN, UGGT2, UMODL1, UNC119, UNCX, USH2A, USP44, UTF1, UTP18, UTS2B, VIT, VMP1, VPS53, VRK3, VSTM5, VWA2, VWA3B, WDFY2, WDR55, WDR86, WDR90, WFIKKN2, WIPI2, WNT5B, WRNIP1,
WWOX, XPNPEP3, XRCC1, XXYLT1, YPEL3, YPEL5, YY1AP1, ZBED3, ZBED4, ZBTB16, ZBTB38, ZBTB45, ZBTB46, ZC3H18, ZC3H3, ZFP2, ZFPM1, ZGPAT, ZIC5, ZIK1, ZMYND8, ZNF23, ZNF280D, ZNF282, ZNF418,
ZNF428, ZNF473, ZNF521, ZNF598, ZNF667, ZNF670, ZNF689, ZNF777, ZSCAN5A, ZSCAN5B, ZSCAN5C, ZSCAN5DP, ZZEF1
